Organism: Homo sapiens
Source: Rat Genome Database disease ontology annotations
Evidence codes: EXP inferred from experiment; IAGP association of genotype and phenotype; ISO sequence orthology

Genes annotated directly (8):
- PDCL2 (phosducin like 2): IAGP from ClinVar
- PLAU (plasminogen activator, urokinase): EXP from CTD PMID:18998460; ISO PMID:18998460
- GSTT1 (glutathione S-transferase theta 1): EXP from CTD PMID:19303595
- BSCL2 (BSCL2 lipid droplet biogenesis associated, seipin): EXP from CTD PMID:26181198
- USP26 (ubiquitin specific peptidase 26): IAGP from ClinVar
- CFAP251 (cilia and flagella associated protein 251): IAGP from ClinVar PMID:30122541
- QRICH2 (glutamine rich 2): IAGP from ClinVar PMID:30683861
- SCNN1A (sodium channel epithelial 1 subunit alpha): treatment, ISO PMID:18298571

Further genes annotated to more specific terms (18):
- TCFL5 (transcription factor like 5)
- CATSPER1 (cation channel sperm associated 1)
- CATSPER2 (cation channel sperm associated 2)
- MLH3 (mutL homolog 3)
- CFAP70 (cilia and flagella associated protein 70)
- KLHL33 (kelch like family member 33)
- PPP4C (protein phosphatase 4 catalytic subunit)
- AGFG1 (ArfGAP with FG repeats 1)
- POC1B (POC1 centriolar protein B)
- MLX (MAX dimerization protein MLX)
- MDC1 (mediator of DNA damage checkpoint 1)
- BCORL1 (BCL6 corepressor like 1)
- SPATA20 (spermatogenesis associated 20)
- STRC (stereocilin)
- DNALI1 (dynein axonemal light intermediate chain 1)
- CCDC157 (coiled-coil domain containing 157)
- CFAP58 (cilia and flagella associated protein 58)
- CFAP61 (cilia and flagella associated protein 61)

Disease: Asthenozoospermia
A condition in which the percentage of motile sperm is abnormally low.
Identifier: DOID:9001513
Synonyms: Asthenoteratozoospermia; astheno teratozoospermia; Astheno Teratozoospermias; asthenoteratozoospermias
Parent terms: is a male infertility
Child terms with annotated genes: spermatogenic failure 7 (3); oligoasthenoteratozoospermia (14); spermatogenic failure 83 (1)
